GO term: S-adenosyl-L-methionine:S-adenosyl-L-homocysteine antiporter activity
Species: Sus scrofa
Database: Gene Ontology annotations
Description: Catalysis of the reaction: S-adenosyl-L-homocysteine(out) + S-adenosyl-L-methionine(in) = S-adenosyl-L-homocysteine(in) + S-adenosyl-L-methionine(out).
Identifier: GO:0180003
Parent terms: is a S-adenosyl-L-methionine transmembrane transporter activity; is a amino acid transmembrane transporter activity; is a purine nucleoside transmembrane transporter activity; is a antiporter activity; is a carboxylic acid transmembrane transporter activity; is a modified amino acid transmembrane transporter activity
Aspect: molecular function
Evidence codes: IEA electronic annotation

Genes annotated directly (1):
- SLC25A26 (solute carrier family 25 member 26): enables, IEA
